# milk

Organism: Homo sapiens
Source: Enrichr library Tissue Protein Expression from ProteomicsDB
Set type: proteins with high abundance in a cell line or tissue by mass spectrometry
Resource: https://www.proteomicsdb.org/

Genes (301):
ABCG2 ACE2 ACOT11 ADAM15 ADAMDEC1 ADCY3 ADGRG6 AFDN-DT AGMO AGXT AKR7L ALKAL2 AMACR AMOTL2 ANAPC11 ANGPTL4 ANKRA2 AR ARB2BP ARHGAP23 ASB14 ASCL2 ATG4D ATP2B2 BBS5
BEX3 BMP1 BPIFB6 BRWD1 BTLA BTN1A1 C10orf90 C11orf52 C1QTNF1 C2CD4A C3orf22 C6orf15 CACNB2 CAMSAP2 CASR CBLN4 CBY2 CCDC162P CCKBR CCL28 CD33 CDC42SE1 CEL CELF3 CES3
CFHR3 CHRDL2 CHSY3 CIDEA CITED1 CLCA4 CLCN6 CLDN4 CLEC4F COL7A1 COMMD9 CPA6 CRIPTO CSN1S1 CSN2 CSN3 CTDSP2 CXCL2 CXorf66 CYP2C8 CYP3A4 CYP8B1 DDR1 DEFB1 DGKQ
DLL1 DMGDH DNAH9 DYNLT3 E2F6 EFHD1 EGF EGR2 ENTPD3 ENTPD8 ENTREP2 ENTREP3 ERAS FABP7 FAM110A FANCC FCER2 FGF11 FGFBP1 FOLR1 FOXF1 FOXH1 FOXN2 FRMPD1 G6PC1
GABRR1 GCM1 GGT1 GGT6 GKAP1 GNA15 GNAT2 GOLGA7B GPR183 GPRC5B GRAMD2A GREM2 GRIK5 GUCA1C H3-3A HAO1 HAPLN3 HAVCR1 HELQ HLA-DOB HNRNPA1L2 HOXB3 IFFO1 IFNW1 IL17RB
IL19 IL3RA INCENP KBTBD4 KCNJ13 KLK6 LALBA LAMA1 LDB2 LHFPL7 LINC00597 LINC02912 LONP2 LRRC26 LRRC66 LYNX1 LYSMD4 MAFG MATN3 MBTPS1 MDGA2 MED7 MICA MSMO1 MTUS2
MUC15 MUC20 MUC4 MUCL1 MYO15A MYO5A NAA30 NAP1L3 NCR3LG1 NEU4 NEUROD4 NPNT NPY1R NTNG2 NUPR1 NXNL1 ODF2L OLAH OR52E1 OSMR PAH PAK6 PAX5 PCDHGC4 PCOLCE2
PCP4L1 PDILT PDZD4 PDZK1IP1 PEX14 PEX6 PIWIL4 PKD1L1 PLA2G12B PLA2G3 PLIN2 PLXNA3 PMAIP1 PNPLA2 POU3F1 POU6F1 PRDM10-DT PROK2 PRORP PRRG3 PRSS23 PTGDR2 PTH PTHLH PTP4A3
PTTG1 PXMP4 RAB42 RAD9B RBAK RDM1 REPS2 RGS11 RNF112 RPE65 RPL36AL RTL6 RTL9 RTTN RUNDC3B SALL1 SCARB1 SCHIP1 SCN4B SCRT1 SEC14L1 SEMA6B SHH SKA2 SKOR1
SLC15A2 SLC25A30 SLC25A47 SLC38A4 SLC39A8 SLC6A1 SLC6A13 SLC8A2 SLCO4A1 SNX10 SORL1 SOSTDC1 SOX2 SOX3 SPG11 SPMIP5 SPP1 SPTBN5 SRCAP SRRM5 STC1 STIL STXBP5L SULT4A1 SWI5
SYN3 SYT11 SYT3 TARM1 TAT TCHH TFR2 THPO TIGD1 TIMP4 TLR2 TMBIM1 TMCO5B TNFRSF11B TNFSF10 TNFSF14 TRAPPC2L TRIM60 TRIM64C TSSK2 TTC39C TTPA UBAP2 UGT1A4 UGT1A9
UGT2B4 URB2 USP51 UTF1 UTP14C VASH2 VTCN1 WDR74 WDR83 WHAMMP3 XDH ZDHHC20 ZFAT ZIC5 ZNF205 ZNF398 ZNF415 ZNF544 ZNF613 ZNF660 ZNF697 ZNF729 ZNF789 ZNF99 ZNRF2
ZXDB
